Organism: Mus musculus
Source: miEAA, Cellular miRNAome Highly expressed mature

microRNAs (10):
- mmu-let-7c-5p
- mmu-let-7f-5p
- mmu-miR-127-3p
- mmu-miR-143-3p
- mmu-miR-181a-5p
- mmu-miR-199a-3p
- mmu-miR-21a-5p
- mmu-miR-22-3p
- mmu-miR-26a-5p
- mmu-miR-27a-3p

microRNA set: Highly expressed in Fibroblast foreskin neonatal
